MRPL52 (Homo sapiens): relations recorded in MSigDB transcription factor motif sets

MRPL52 has its expression controlled by ELK1; ETS1; ETV7.